Pseudohypoaldosteronism, Type I
Homo sapiens, DisGeNET, curated associations

UMLS: C0268436
Class: Disease or Syndrome

Associated genes (10):
- SCNN1G (sodium channel epithelial 1 subunit gamma): score 0.56; CTD; 1 papers
- SCNN1B (sodium channel epithelial 1 subunit beta): score 0.52; CTD; 0 papers
- NR3C2 (nuclear receptor subfamily 3 group C member 2): score 0.40; CTD; 0 papers
- SCNN1A (sodium channel epithelial 1 subunit alpha): score 0.38; CTD; 1 papers
- GNAS (GNAS complex locus): score 0.30; CTD; 0 papers
- STX16 (syntaxin 16): score 0.30; CTD; 0 papers
- KLHL3 (kelch like family member 3): score 0.30; CTD; 1 papers
- WNK1 (WNK lysine deficient protein kinase 1): score 0.30; CTD; 1 papers
- WNK4 (WNK lysine deficient protein kinase 4): score 0.30; CTD; 1 papers
- GNAS-AS1 (GNAS antisense RNA 1): score 0.30; CTD; 0 papers
